Set: Node-Negative Breast Cancer
Species: Homo sapiens
Database: Harmonizome dataset DisGeNET Gene-Disease Associations
Link: https://www.disgenet.org/browser/0/1/0/C3160889
Set type: disease
Association: gene-disease associations curated from genetic association studies
Measurement: genetic association by data aggregation from genome-wide association and other genetic association studies

Genes (51):
- BRD4 (bromodomain containing 4)
- RGS20 (regulator of G protein signaling 20)
- PTK2 (protein tyrosine kinase 2)
- CIB1 (calcium and integrin binding 1)
- IRF4 (interferon regulatory factor 4)
- MARCKSL1 (MARCKS like 1)
- AKT1 (AKT serine/threonine kinase 1)
- ITIH5 (inter-alpha-trypsin inhibitor heavy chain 5)
- BRCA1 (BRCA1 DNA repair associated)
- GSN (gelsolin)
- CTSD (cathepsin D)
- TXNRD1 (thioredoxin reductase 1)
- VEGFC (vascular endothelial growth factor C)
- EMSY (EMSY transcriptional repressor, BRCA2 interacting)
- H2AX (H2A.X variant histone)
- FLNA (filamin A)
- TP53 (tumor protein p53)
- PSG2 (pregnancy specific beta-1-glycoprotein 2)
- ERBB2 (erb-b2 receptor tyrosine kinase 2)
- COX8A (cytochrome c oxidase subunit 8A)
- TP53BP1 (tumor protein p53 binding protein 1)
- JAG1 (jagged canonical Notch ligand 1)
- NSD1 (nuclear receptor binding SET domain protein 1)
- MT-CO2 (mitochondrially encoded cytochrome c oxidase II)
- MYC (MYC proto-oncogene, bHLH transcription factor)
- DDX1 (DEAD-box helicase 1)
- KRT5 (keratin 5)
- COPS5 (COP9 signalosome subunit 5)
- EPCAM (epithelial cell adhesion molecule)
- PTEN (phosphatase and tensin homolog)
- CDKN1B (cyclin dependent kinase inhibitor 1B)
- AURKA (aurora kinase A)
- IGF1 (insulin like growth factor 1)
- CAV1 (caveolin 1)
- SPP1 (secreted phosphoprotein 1)
- STAT5A (signal transducer and activator of transcription 5A)
- CEACAM5 (CEA cell adhesion molecule 5)
- MAGEC3 (MAGE family member C3)
- PODXL (podocalyxin like)
- PTGS2 (prostaglandin-endoperoxide synthase 2)
- VEGFA (vascular endothelial growth factor A)
- EGF (epidermal growth factor)
- CEACAM7 (CEA cell adhesion molecule 7)
- PPP4C (protein phosphatase 4 catalytic subunit)
- TOB1 (transducer of ERBB2, 1)
- SERPINE1 (serpin family E member 1)
- TXNIP (thioredoxin interacting protein)
- ESR1 (estrogen receptor 1)
- PTK2B (protein tyrosine kinase 2 beta)
- BCL2 (BCL2 apoptosis regulator)
- CEACAM3 (CEA cell adhesion molecule 3)
